Organism: Rattus norvegicus
Source: Alliance of Genome Resources disease annotations
Evidence codes: IEA electronic annotation

Associated genes (1):
- Chrnb2 (cholinergic receptor nicotinic beta 2 subunit): implicated via orthology, IEA based on CHRNB2 (Hsa), Chrnb2 (Mmu)

Disease: autosomal dominant nocturnal frontal lobe epilepsy 3
An autosomal dominant nocturnal frontal lobe epilepsy that has material basis in heterozygous mutation in the CHRNB2 gene on chromosome 1q21.
Identifier: DOID:0060684
Synonyms: ENFL3; EPILEPSY, NOCTURNAL FRONTAL LOBE, TYPE 3; nocturnal frontal lobe epilepsy 3
Parent terms: is a autosomal dominant nocturnal frontal lobe epilepsy
